GO term: cellular response to caffeine
Species: Bos taurus
Database: Gene Ontology annotations
Description: Any process that results in a change in state or activity of a cell (in terms of movement, secretion, enzyme production, gene expression, etc.) as a result of a caffeine stimulus. Caffeine is an alkaloid found in numerous plant species, where it acts as a natural pesticide that paralyzes and kills certain insects feeding upon them.
Identifier: GO:0071313
Parent terms: is a response to caffeine; is a cellular response to alkaloid; is a cellular response to purine-containing compound
Aspect: biological process
Evidence codes: IEA electronic annotation

Genes annotated directly (3):
- LOC783879 (glutathione S-transferase mu 1): involved in, IEA
- RYR1 (ryanodine receptor 1): involved in, IEA
- RYR2 (ryanodine receptor 2): involved in, IEA
